# negative regulation of mitotic nuclear division (GO:0045839)

Organism: Drosophila melanogaster
Source: FlyEnrichr library GO Biological Process GeneRIF Predicted zscore
Set type: genes predicted for the term from their co-expression with genes already linked to it

Genes (9):
Ran, Clamp, Ote, ball, Su(var)205, Caf1-55, Art1, CycD, Pbp49
